Organism: Homo sapiens
Source: Gene Ontology annotations
Aspect: molecular function
Evidence codes: EXP inferred from experiment; IBA biological aspect of ancestor; IEA electronic annotation

Genes annotated directly (1):
- GNPNAT1 (glucosamine-phosphate N-acetyltransferase 1): enables, EXP PMID:18601654; EXP PMID:18675810; IEA; IBA

GO term: glucosamine 6-phosphate N-acetyltransferase activity
Catalysis of the reaction: D-glucosamine 6-phosphate + acetyl-CoA = N-acetyl-D-glucosamine 6-phosphate + CoA + H+.
Identifier: GO:0004343
Synonyms: glucosamine-phosphate N-acetyltransferase activity
Parent terms: is a N-acetyltransferase activity
